Holt-Oram syndrome
Homo sapiens, Enrichr library Rare Diseases AutoRIF ARCHS4 Predictions

Set type: genes associated with a disease
Resource: https://amp.pharm.mssm.edu/geneshot/

Genes (200):
ABL1, AC013461.1, ACIN1, ACTN2, ADCY6, AKT1, AKT1S1, ALPK2, ALPK3, AMOTL1, ANKRD52, AP3D1, ARHGAP35, ARHGEF17, ATN1, ATP2A2, ATXN2L, ATXN7L3, BAG6, BCAR1, BTBD2, CARM1, CCAR2, CDC42BPB, CDK16,
CENPB, CHD4, CHERP, CIC, CKMT2, CLUH, CNOT12, COL18A1, CORO6, CSNK1E, CSRP3, CTB-50L17.10, DAB2IP, DAG1, DAPK3, DDB1, DLST, DVL1, DVL3, EEF2, EIF4G1, ERF, FAM168B, FBXL19, FHOD3,
FKBP10, FUS, FYCO1, GANAB, GCN1, GPC1, GTF3C1, GYS1, HCFC1, HDLBP, HNRNPL, HNRNPUL1, HRC, HSPB7, HUWE1, ILF3, INCENP, INPPL1, INTS1, JPH2, KANK2, KDM5C, KHSRP, KIF13A, KIF1C,
KIRREL1, LAMB1, LAMB2, LAMC1, LDB3, LLGL1, LMNB2, LONP1, LZTS2, MAP4, MAP7D1, MAST2, MAZ, MEGF8, MFN2, MLLT1, MMP15, MPRIP, MTA1, MYBPC3, MYL3, MYL4, MYL7, MYO18A, MYO1C,
MYOM1, MYOZ2, NACC1, NCOR2, NDST1, NEBL, NELFB, NFE2L1, NFIC, NKX2-5, NOMO1, NOP9, NT5DC2, OBSCN, OBSL1, OGDH, PACSIN3, PALM2AKAP2, PHRF1, PIK3R2, PIP5K1A, PLCG1, PLN, PLXNA1, POLR2A,
POM121, POPDC2, PPP5C, PRKACA, PRPF8, PRR12, PRRC2A, PRRC2B, PTBP1, PTK7, PTMS, PTPA, RAD23B, RAI1, RP11-958N24.1, RPTOR, SBF1, SCAF1, SCARF2, SCN5A, SCRIB, SELENON, SENP3, SERPINH1, SH3BP4,
SH3PXD2A, SKI, SLC12A4, SLC39A7, SLC41A1, SLC4A2, SMARCD1, SMG5, SMYD1, SNTA1, SPEG, SPINDOC, SRCAP, SREBF2, SRRM2, STK25, STRN4, STYXL2, SUPT6H, SVIL, SYDE1, SYNPO, SYNPO2L, SZRD1, TAOK2,
TCF3, TEAD1, TNNC1, TNPO2, TOM1L2, TPM2, TRIM28, TRIO, TRRAP, TSPAN9, U2AF2, UBA1, UBFD1, UBR4, UNC45B, UPF1, USP19, USP5, WNK1, XIRP1, ZBTB47, ZC3H7B, ZCCHC24, ZNF358, ZNF768
